Organism: Homo sapiens
Source: CellMarker 2.0
Tissue: Cerebral organoid
Condition: normal

Marker genes (8):
- NRL (neural retina leucine zipper): experiment (PMID 32051547)
- CRX (cone-rod homeobox): experiment (PMID 32051547)
- MAP2 (microtubule associated protein 2): experiment (PMID 32051547)
- GNGT1 (G protein subunit gamma transducin 1): experiment (PMID 32051547)
- DCX (doublecortin): experiment (PMID 32051547)
- RALGAPA1 (Ral GTPase activating protein catalytic subunit alpha 1): reported as TULIP1; experiment (PMID 32051547)
- RCVRN (recoverin): experiment (PMID 32051547)
- GBN3: experiment (PMID 32051547)

Cell type: Neuron, Cerebral organoid
Cell Ontology: CL:0000540
Papers: Glial cell diversity and methamphetamine-induced neuroinflammation in human cerebral organoids. Molecular psychiatry 2020 (PMID 32051547)
